negative regulation of reactive oxygen species biosynthetic process (GO:1903427)
Rattus norvegicus, miEAA, GO Annotations indirect mature

microRNAs (10):
- rno-miR-34a-5p
- rno-miR-133a-5p
- rno-miR-140-5p
- rno-miR-27a-3p
- rno-miR-200a-3p
- rno-miR-9a-5p
- rno-miR-93-5p
- rno-miR-141-3p
- rno-miR-1-3p
- rno-miR-138-5p
